Gene set: Complement Component Deficiency
Species: Homo sapiens
Database: Enrichr library GeDiPNet 2023
Set type: genes associated with a disease
Resource: http://gedipnet.bicnirrh.res.in/

Genes (40):
- C1QA (complement C1q A chain)
- C1QB (complement C1q B chain)
- C1QC (complement C1q C chain)
- C1R (complement C1r)
- C1S (complement C1s)
- C2 (complement C2)
- C3 (complement C3)
- C4A (complement C4A (Chido/Rodgers blood group))
- C4B (complement C4B (Chido/Rodgers blood group))
- C5 (complement C5)
- C6 (complement C6)
- C7 (complement C7)
- C8A (complement C8 alpha chain)
- C8B (complement C8 beta chain)
- C8G (complement C8 gamma chain)
- C9 (complement C9)
- CD46 (CD46 molecule)
- CD55 (CD55 molecule (Cromer blood group))
- CD59 (CD59 molecule (CD59 blood group))
- CFB (complement factor B)
- CFD (complement factor D)
- CFH (complement factor H)
- CFHR1 (complement factor H related 1)
- CFHR2 (complement factor H related 2)
- CFHR3 (complement factor H related 3)
- CFHR4 (complement factor H related 4)
- CFHR5 (complement factor H related 5)
- CFI (complement factor I)
- CFP (complement factor properdin)
- CYP21A2 (cytochrome P450 family 21 subfamily A member 2)
- DNASE1L3 (deoxyribonuclease 1L3)
- FCN3 (ficolin 3)
- FGA (fibrinogen alpha chain)
- FGB (fibrinogen beta chain)
- FGG (fibrinogen gamma chain)
- KMT2D (lysine methyltransferase 2D)
- MASP2 (MBL associated serine protease 2)
- SERPING1 (serpin family G member 1)
- SLC7A7 (solute carrier family 7 member 7)
- THBD (thrombomodulin)
